# [pyruvate dehydrogenase (acetyl-transferring)]-phosphatase activity

Organism: Schizosaccharomyces pombe
Source: Gene Ontology annotations
Aspect: molecular function
Evidence codes: IBA biological aspect of ancestor

Catalysis of the reaction: O-phospho-L-seryl-[pyruvate dehydrogenase E1 alpha subunit] + H2O = L-seryl-[pyruvate dehydrogenase E1 alpha subunit] + phosphate.

Genes annotated directly (1):
- SPOM_SPAC10F6.17C (bifunctional phosphoprotein phospatase/): enables, IBA

Identifier: GO:0004741
Synonyms: [pyruvate dehydrogenase (lipoamide)] phosphatase activity; [pyruvate dehydrogenase (lipoamide)] phosphatase, intrinsic catalyst activity; pyruvate dehydrogenase (lipoamide) phosphatase activity
Parent terms: is a protein serine/threonine phosphatase activity
